Organism: Homo sapiens
Source: Harmonizome dataset HMDB Metabolites of Enzymes
Set type: metabolite
Association: protein-metabolite associations by manual literature curation
Measurement: association by literature curation

Genes (34):
- APOA1 (apolipoprotein A1)
- APOA4 (apolipoprotein A4)
- APOA5 (apolipoprotein A5)
- APOB (apolipoprotein B)
- APOC3 (apolipoprotein C3)
- APOE (apolipoprotein E)
- CD36 (CD36 molecule (CD36 blood group))
- CEL (carboxyl ester lipase)
- CES1 (carboxylesterase 1)
- CETP (cholesteryl ester transfer protein)
- CPT1A (carnitine palmitoyltransferase 1A)
- CPT1B (carnitine palmitoyltransferase 1B)
- CPT2 (carnitine palmitoyltransferase 2)
- DGAT1 (diacylglycerol O-acyltransferase 1)
- DGAT2 (diacylglycerol O-acyltransferase 2)
- LIPA (lipase A, lysosomal acid type)
- LIPC (lipase C, hepatic type)
- LIPE (lipase E, hormone sensitive type)
- LIPF (lipase F, gastric type)
- LIPG (lipase G, endothelial type)
- LPL (lipoprotein lipase)
- MGLL (monoglyceride lipase)
- MOGAT1 (monoacylglycerol O-acyltransferase 1)
- MOGAT2 (monoacylglycerol O-acyltransferase 2)
- MOGAT3 (monoacylglycerol O-acyltransferase 3)
- MTTP (microsomal triglyceride transfer protein)
- P4HB (prolyl 4-hydroxylase subunit beta)
- PLB1 (phospholipase B1)
- PNLIP (pancreatic lipase)
- PNLIPRP1 (pancreatic lipase related protein 1)
- PNLIPRP2 (pancreatic lipase related protein 2 (gene/pseudogene))
- PNPLA3 (patatin like domain 3, 1-acylglycerol-3-phosphate O-acyltransferase)
- PNPLA4 (patatin like domain 4, phospholipase and triacylglycerol lipase)
- SLC27A1 (solute carrier family 27 member 1)

Gene list: TG(18:1(11Z)/22:5(4Z,7Z,10Z,13Z,16Z)/18:1(11Z))
Link: http://www.hmdb.ca/metabolites/HMDB49534
